Organism: Homo sapiens
Source: KEA3, GTEx.coexp library
Content: genes co-expressed with the kinase across GTEx samples

Co-expressed genes (300):
A1BG-AS1, ABCA17P, ABCB9, ABHD8, ABI2, ACSL6, ACTR3B, ADGRB3, ADORA1, AMER2, AMZ2, AMZ2P1, ANKRD13B, ANKRD19P, ANKRD45, ANKS1B, AP2B1, APC2, APLP1, ARHGAP33, ARHGAP35, ARL3, ARNT2, ARPP19, ASIC1,
ASIC3, ASPHD1, ASPNAT, ASRGL1, ATAT1, ATG13, ATP9A, AZIN2, BEX2, BEX4, BSCL2, C10orf90, C12orf76, C16orf46, C1QTNF4, CACNA1B, CACNA1E, CACNG4, CADM1, CADM2, CALM2, CASC2, CCDC106, CCDC180, CCDC181,
CCDC88A, CCP110, CDIP1, CDK19, CDKL2, CELF5, CEP97, CERCAM, CFAP36, CNNM1, CORO2B, CPE, CPT1C, CSMD1, CSRNP2, CTNND2, CYP46A1, DCLK2, DCTN1, DCTN1-AS1, DDX25, DIPK1C, DISP3, DLGAP3, DLX6,
DNAJC18, DNAL1, DOCK3, DPP6, DPY19L2P4, DSCAML1, DYNLL2, DZIP1, DZIP3, EFR3B, EHMT2, ERBB4, ERI3, ERICH3, EVI5L, FAIM2, FAM133A, FAM135B, FAM168A, FAM169A, FAM171A1, FAM181A, FAM184A, FAM222A, FBXO15,
FER1L6-AS2, FRMD5, FRRS1L, FUZ, GABBR1, GAS2L1P2, GDI1, GET1, GIT1, GNAO1, GNG7, GNL1, GPM6B, GPR158-AS1, GPR27, GPR85, GPRC5B, GRID1, GRIK4, GRIK5, GRM3, GUCA1A, HABP4, HAGHL, HAR1B,
HCN2, HDAC11, HDAC2-AS2, HIPK4, HPCA, HRH3, HS3ST5, HYDIN, IFT38, IGSF11, IPO13, IQCE, IQCK, ISLR2, JAKMIP1, JAKMIP2, JPH4, KCNH8, KCNJ10, KCTD13, KCTD17, KHDC1L, KIF1B, KIF3A, KIF6,
KIRREL3, KLHDC3, KLHDC9, KLHL32, KLHL35, LANCL2, LGI1, LGI3, LIN28B-AS1, LINC00641, LINC01516, LINC01551, LINC01649, LINC01664, LMF1, LMTK3, LNP1, LRRC4B, LRRC7, LRRN1, LRRTM2, LSAMP, MAGI2, MAP6, MAPRE3,
MEGF10, MFAP3L, MIMT1, MIR9-2HG, MIR9-3HG, MMD2, MPP2, MSANTD1, MSI1, NACAD, NCAM1, NLGN3, NME5, NOL4, NSG2, NYAP1, OLIG2, OMG, OPALIN, OTUD7A, PAAF1, PACRG, PAFAH1B1, PARD6A, PCYT1B,
PDE6B, PDE6D, PHLPP1, PHYHIPL, PIANP, PLCH1, PLPPR1, PNMA1, POMT1, PPIL6, PPP1R1B, PPP1R7, PPP1R9A, PPP2R2B, PPP3CA, PRKCZ, PRR18, PSD2, PWWP3A, RAB11FIP4, RAB3IP, RAB40B, RETREG2, RFX4, RIC8B,
RIMS4, RND2, RNF220, RNFT2, RPS6KL1, SCD5, SCN3A, SCNN1D, SEC61A2, SENP2, SERP2, SH3GL3, SHISA7, SLC24A2, SLC25A23, SLC25A41, SLC4A8, SLC6A1, SNN, SNTG1, SNX27, SPATA2, SPEF1, SPMIP6, SPOCK3,
SRPK2, SRSF12, SSX2IP, ST8SIA3, STK32C, STRIP2, SYT11, SYT16, TBC1D26, TCEA2, TCEAL2, TCEAL5, TCFL5, TDRKH, TECPR2, TERF2IP, THRA, TLCD3B, TLE4, TMC7, TMEFF1, TMEM229A, TMEM235, TNIK, TP53TG5,
TPPP, TRIM17, TRIM37, TSNAXIP1, TSPAN7, TTBK1, TTBK2, TTLL9, TTYH1, TTYH2, TUNAR, ULK2, USP11, VSTM2B, WASF1, WDR48, WNT8A, YJEFN3, YPEL1, YWHAE, ZFHX2, ZNF428, ZNF571-AS1, ZNF667-AS1, ZNF821

Kinase: SIK3 (SIK family kinase 3)
